Disease: Crohn Disease
Species: Homo sapiens
Database: DisGeNET, all sources
UMLS: C0010346
Class: Disease or Syndrome

Score 0.3 or more (50):
NOD2, HLA-DRB1, IL10, ATG16L1, IL23R, IRGM, TYK2, IL12B, FUT2, JAK2, MST1, PTPN2, SLC22A4, STAT3, TLR4, LRRK2, IL2RA, NCF4, BACH2, SMAD3, CCNY, ERAP2, CRP, DNMT3A, IFNG,
IL6, PPARG, SLC11A1, SLC22A5, TNF, NLRP3, NKX2-3, DENND1B, LEP, IGF1, TLR9, CCL2, MTHFR, FN1, MUC2, PHOX2B, ADIPOQ, CIBAR2, TAGAP, FPR2, TCF7, PPARA, VTN, NR1H4, GPBAR1

Score 0.1 to 0.3 (289):
NFKB1, TNFRSF1A, TNFSF15, PTPN22, CD40, HLA-B, LACC1, IL27, STAT4, ZNF365, NOS2, TNFAIP3, TNFRSF6B, NUDT15, AHR, FOXO3, CARD9, ATG16L2, CYLD, PER3, SP140, IL19, MUC19, MAP3K8, FCGR2A,
HLA-DQB1, IFNGR2, IL1R1, IL6R, MLN, POU5F1, PSMB9, UBE2L3, IL18RAP, ATG5, ITLN1, BTNL2, ZMIZ1, PRDM1, CD6, CDH13, EPHB4, ERN1, ETS1, NR5A2, GCKR, GPR35, HGFAC, IRF6, ITGAL,
PLA2G4A, PRKCB, PRKCQ, TAP1, TNFRSF14, BSN, P4HA2, PSTPIP1, IL33R, FADS2, FCHSD2, TRAP1, CD96, KIF21B, CLEC16A, ERAP1, RSPO3, ZNF300, SNX20, ZPBP2, PUS10, ACO2, ACTA2, ADCY3, ADCY7,
ADRA1D, ALB, AMT, APEH, RHOA, ARSA, MYRF, TMEM258, CCND3, CD14, TNFSF8, CLN3, CREM, CSF2, CTLA4, DAG1, DAP, CELSR3, ELF1, FCGR3A, FEN1, GBA1LP, GNA12, GPR18, GRK5,
ICAM1, IGHM, IL1B, IL1RN, IL2, IL4, CXCL8, IL9, IL17A, IL18, RPSA, LPP, LTBR, SMAD7, MBL2, NFATC1, NOTCH1, ABCB1, PLAU, PLCL1, MAPK1, PSMD7, RDX, RIT1, BRD2,
RPS6KB1, ATXN2, STK11, SUOX, TCTA, TGFB1, TLR5, TNFRSF1B, TP53, TPMT, VDR, ALDH5A1, GATD3, CUL1, GPR65, TP63, IL18R1, KSR1, ASAP2, NR1I2, SKAP2, FIBP, OSMR, ARHGEF2, MAGI1,
DLG5, LITAF, NPEPPS, CLCA2, SETD1A, KEAP1, SH2B3, SCAMP3, RASGRP1, RABEPK, GLYAT, LANCL1, TNIP1, NOD1, RGS14, CD226, EBNA1BP2, ADAM30, CEP43, CDC37, PKIG, ATXN2L, PARK7, FNDC3A, SBNO2,
FNBP1, TAB2, TBC1D9, ADGRL2, SLC9A8, CRB1, PNKD, OSBPL3, ACAD8, IL37, UQCR10, DELEC1, IL22, IMPG2, IBD5, FOXP3, TUBD1, IGF2-AS, IL23A, HDAC7, CD244, RTEL1, UBASH3A, BCAS3, CDKAL1,
INTS11, SIRAL2, PPP2R3C, BANK1, RIC8B, FERMT1, INAVA, INKA2, SLAMF8, CDC42SE2, LYRM4, SEMA6A, SLAIN2, SLC22A23, THADA, GAL3ST2, TMBIM1, IFIH1, CRTC3, ANKRD55, CPEB4, VWA7, NDFIP1, TSPAN14, BLTP1,
NICN1, ZGPAT, NKD1, DOCK7, UBE3D, ANKRD30A, RFT1, RMI2, ANTXR2, NXPE1, NRAD1, RAVER1, ZNF831, GALM, LINC01620, CDAN1, HORMAD2, CMC1, SBSPON, FAM171B, SLC39A11, HIPK1, JAZF1, ZBTB38, FAM177A1,
CAVIN1, LURAP1L, UBAC2, C17orf67, ARMH1, TEX9, LINC02213, C1orf141, REL-DT, TEX41, C10orf55, CARINH, MIR3936HG, TRAF3IP2-AS1, NOS2P1, LINC00598, SCARNA5, INS-IGF2, PSORS1C3, SPMIP7, RTEL1-TNFRSF6B, IFNG-AS1, CRTC3-AS1, LINC01475, LINC01250,
LINC00824, LINC01147, TSBP1-AS1, LINC00993, LINC02863, CCR5AS, LINC02471, LINC02341, TAB2-AS1, XACT, LINC02128, LRRK2-DT, NCF4-AS1, H3P28

Score below 0.1, mostly text-mined (1043):
GP2, CEACAM6, CARD8, XIAP, BPI, HLA-C, IL1A, IL13, LCN2, LTA, MEFV, MMP3, PTGS2, TLR2, MYDGF, CCR6, DEFB4A, DMBT1, MYO9B, PTGER4, IL33, RBM45, DEFB4B, CDKN2A, DEFB1,
FKBP4, INPP5D, ISG20, JAK1, LYZ, MMP9, NFKBIA, PLA2G1B, REG1A, CCL5, TRBV20OR9-2, VIM, KLRK1, IBD3, IL17D, HAMP, IL21, MIR31, BCL2, CDKN2D, CCR5, CTNNB1, DECR1, DEFA5, ATN1,
ESR1, F9, GEM, HNF4A, HSPA1A, HSPA1B, HSPA2, IBD2, IRF1, KIR3DL1, MLH1, PON1, SPP1, TG, TIMP1, VEGFA, VIP, XBP1, SMUG1, CD274, IL17F, KLRC4-KLRK1, H3P13, ANXA1, CHI3L1,
CCN2, CX3CR1, ACE, DEFA6, DPEP1, ECM1, F5, FCGR3B, GCG, GH1, HMOX1, HSPA4, IL10RA, IRF5, MMP1, MNAT1, MT-CO2, NT5E, PAEP, RAC1, CCL20, CXCL12, SLCO2A1, SOAT1, STAT6,
ADAM17, TGFB2, HSP90B1, UST, EBI3, CCR9, NLRP1, ICOSLG, PLA2G15, SGSM3, DUOX2, IBD6, TREM1, ACSS2, ACCS, ORMDL3, TMEM201, MTCO2P12, NAT2, ACP1, AGER, AGT, APC, BCL3, CASP1,
CASP3, CD19, CD28, ENTPD1, MAPK14, CYP3A4, DEFA1, DPP4, MTOR, NR3C1, GSTM1, GSTT1, HIF1A, HLA-DPB1, HLA-DQA1, HLA-G, IL4R, IL6ST, IL13RA2, IDO1, ITGAX, ITPA, MMP2, MSH2, MUC5AC,
NOS1, P2RX7, SERPINA1, PI3, PRTN3, RELA, CCL11, SH3GL1, SLC15A1, TACR1, TCF4, TCF7L2, TFF3, TIMP3, TLR1, CDR3, MADCAM1, ULK1, RIPK2, CD163, ABCG2, OPTN, TRAF3IP2, PART1, IBD4,
CUZD1, TLR8, IL26, SLC39A8, IL25, REG4, MIR122, MIR19B1, CD24, MICA, ABO, ADA, PARP1, NR0B1, ALPI, ANXA2, APAF1, ATF3, BGLAP, C4B, CAMP, CASP8, CASP9, RUNX2, RUNX3,
CD86, CD40LG, CDX2, CCR7, CNR1, COMP, CREB1, CRK, CSF1, CSF2RA, CSF2RB, DMD, DSG2, EPHX1, ESR2, F2, FAAH, FAT1, FCGR1A, FCN2, FGF7, FHIT, FLNB, FOS, GAPDH,
GCHFR, GHR, CXCR3, GPER1, CXCL1, GSTA1, GUCY2C, GUSB, GZMB, HLA-A, HLA-DPA1, HLA-DRB3, NR4A1, TNC, IRF8, IDH1, IL5, IL7, IL11, IL12A, IL16, INSRR, KIR2DL2, KIR2DL3, KIR2DS1,
KPNA1, LBP, LGALS3, LPL, CYP4F3, SMAD4, MDK, MICB, MMP7, MMP10, MPO, MPZ, MST1R, MUC3A, NOS3, NPC1, SERPINE1, PIK3CA, PIK3CB, PIK3CD, PIK3CG, PKM, PLA2G2A, PLG, PMP22,
MAP2K1, RAP1A, S100A9, CCL3L1, CCL21, CXCL5, SDC1, SELL, SLC10A2, SLC22A1, ST14, STAT5A, STAT5B, SYT1, TAC1, MAP3K7, TAP2, TCN2, TFF1, THY1, NR2C2, VCAM1, VIL1, BEST1, XPNPEP1,
YWHAZ, CXCR4, AIMP2, USO1, CDK5R1, HERC2, SOCS3, CLDN8, CLDN2, MSC, GRAP2, TRAF4, MAGI2, IL18BP, CALCOCO2, NXF1, AHSA1, IL24, CD160, RASSF1, DKK1, SEC14L2, LY96, PANX1, RNF19A,
POLDIP2, IL17C, CD209, NT5C3A, UGT1A1, MARCHF1, IMPACT, DEFB103B, RETN, EMSY, CXCL16, ARHGEF28, GORASP1, WNK1, PDCD1LG2, TLR10, TSLP, CDCA5, AZIN2, FCRL3, MTFMT, DOCK11, DEFB104A, PLB1, OR10A4,
GADL1, LINC01193, CCL4L1, MIR125A, MIR146A, MIR155, MIR21, DEFB103A, MIR375, DEFB104B, DEFA1B, CCR2, H3C9P, UPK3B, RN7SL263P, LINC02605, AOC1, ACACA, ACAT1, ACTB, ADORA3, AHSG, AIF1, AKT1, ALDH1A1,
ALOX5, ALPP, AOX1, APOA1, APOA4, APOE, FAS, FASLG, ARF6, ARG1, ARHGDIA, ARR3, ARRB2, ATF4, AXL, BCKDHA, CCND1, CFB, CXCR5, BMP7, BRAF, C3, C4A, CA2, CACNA1E,
SLC25A20, CALCR, CALM1, CALM2, CALM3, CASR, RUNX1, CBR1, KYAT1, KRIT1, CD1C, CD3D, MS4A1, CD80, CD33, CD38, CD44, CD47, CD69, CDC42, CDH1, CDH3, CDH11, CDKN1A, CDKN1B,
CFTR, CEACAM8, CHUK, CLU, CCR1, CCR3, ACKR2, COL1A1, COL3A1, COL7A1, COL11A2, ATF2, CRX, CSF1R, CST3, CTSS, CXADR, CYP1A1, CYP2A6, CYP2D6, CYP2J2, CYP19A1, CYP27B1, DCC, DHPS,
DLG1, DNASE1, DNMT1, DNTT, DRD2, DSC2, DSG1, DSP, EEC1, EFNB2, EGF, MEGF8, EGFR, EGR1, ELANE, ELAVL2, ELAVL1, ELAVL3, EP300, EPHX2, ERBB2, ERBB4, EZH2, F2R, F13A1,
FABP5, FAP, FGF2, FGFR1, FH, FKBP5, FOSB, FOSL2, FRG1, FUT3, GALNT2, GART, GATA3, KAT2A, OPN1MW, GDF1, GDNF, GHSR, GLB1, GLI1, GLP1R, GNAO1, GNG11, GOLGB1, GOT2,
GPR3, GPT, GPX1, GRB2, GSN, HBB, HDAC2, HFE, HGF, HLA-DQB2, HLA-DRA, HLA-DRB4, HLA-DRB5, HMGB1, HMMR, FOXA1, HNRNPA1, HNRNPD, HP, HPGD, HPN, HRAS, HSD11B2, HSF2, HSPA6,
HSP90AA1, HTR7, IAPP, IFNA1, IFNA4, IFNA10, IFNA13, IFNB1, IFNGR1, IGFBP3, IGFBP5, IKBKB, IL3, IL3RA, IL7R, CXCR2, IL10RB, IL12RB2, IL15, IL15RA, TNFRSF9, ING1, CXCL10, PDX1, IRAK1,
IRF4, ITGAE, ITGAM, ITGAV, ITGB1, ITGB2, ITGB3, JAK3, JUN, JUNB, JUND, KCNN1, KCNN4, KCNQ2, KDR, KIR3DL2, KLK1, KNG1, KRT1, KRT8, LAMB1, LAMP1, LAMP2, LCT, LGALS3BP,
LGALS4, LGALS9, FADS1, LORICRIN, LOX, LOXL2, LRP6, LTA4H, LTB, LTF, SMAD2, SMAD5, MAS1, MAT1A, MCAM, MCL1, MDM2, MAP3K1, MGMT, MGP, CD99, MIF, CXCL9, MIP, MT2A,
MTR, NR4A2, MTRR, MTX1, MUC1, MUC4, MYC, MYLK, NEDD9, NELL1, NEU1, NF1, NFATC2, NFE2L2, NFIL3, NFKBIL1, NGF, NHS, GNE, NPY, NPR1, NPR3, NSF, NTF3, ODC1,
TNFRSF11B, OPRD1, ORM2, P4HB, PAFAH1B1, PCNA, PDCD1, PF4, PGA5, PIGR, PLCG2, PLEK, PML, PNN, POMC, PON3, PPP1R1A, PRKAR1A, PRKCA, MAPK8, PROC, PROX1, PSEN2, PSMA7, PSMB6,
PSMB10, PTEN, PTGDS, PTHLH, PTPN6, PTPRC, PTPRF, PTPRJ, RAC2, MOK, RARA, PLAAT4, REG1B, REG1CP, RNASE2, RNASE3, RNU1-4, ROCK1, RORC, RPGR, S100A1, S100A4, S100A8, S100A12, S100B,
SAA1, VPS52, SAT1, CLEC11A, CCL4, CCL7, CCL8, CCL19, CCL25, CXCL6, XCL1, CX3CL1, SFRP2, SFTPD, SGK1, SHC1, SLC1A5, SLC6A4, SLC12A2, SLPI, SOD1, SOD2, SPG7, SPN, SRC,
SST, STAT1, STK4, SYK, TACR2, HNF1A, TCF21, TRA, TRB, TERF2, TFF2, TGFB3, TGFBR2, THBD, TKT, TLE1, TLR3, CLDN5, TNFAIP6, TPM3, TRAF3, TRAF5, TRAF6, HSP90B2P, TRPC6,
TWIST1, TYMS, UBE2I, VDAC1, VIPR1, VWF, WNT2B, XBP1P1, XDH, XPO1, YWHAE, ZAP70, ZNF148, ANC, FGF23, GPR68, SLC14A2, TAM, FZD4, PLA2G6, PLA2G10, PIK3R3, HAT1, CYP4F2, FCN3,
PSMG1, RNASET2, SOCS1, MARCO, TNFRSF25, RIPK1, TNFSF14, TNFSF10, TNFSF9, TNFRSF10C, SUCLA2, CFLAR, PROM1, APLN, PER2, IER3, ARHGEF7, EIF2B5, MTMR3, SELENBP1, PGLYRP1, MAP3K14, CCRL2, LATS1, NEURL1,
IL32, GPR55, CD83, GLP2R, VAMP3, UBE4A, NHERF1, NCR2, ARHGEF6, TBPL1, VPS4B, CCL4L2, PRDX6, LPIN2, ELMO1, P2RY14, SLC23A1, NR1I3, RBX1, HDAC6, HDAC5, MUC12, RAD50, LRPPRC, LPAR6,
RCL1, TNK2, NME6, TRIM13, DDX39A, IGSF6, TRAIP, TLR6, TRIM22, HMG20A, MERTK, CLEC10A, FBLN5, KAT5, UBD, AGR2, TNFSF13B, CORIN, CERS1, MASP2, CCL27, HPSE, RIPK3, PRDM5, KIF3A,
BAZ1A, WIF1, IRAK3, AKAP13, ECD, CBX3, MGLL, MMRN1, SEPHS1, TTLL5, MPRIP, ACSBG1, MED13L, SF3B3, SF3B1, CABIN1, ZNF281, ATP6V0A2, PADI4, IL17RA, PARM1, NAT9, RNU1-1, CPAMD8, HPGDS,
RABGEF1, SLCO3A1, TRBV10-1, TRBJ2-7, CLEC2D, USP25, CARD10, MDFIC, TBX21, IL21R, MBL3P, ASAP1, F11R, CLEC4A, ASCC1, AADAT, FKBP11, CRNKL1, CHST15, RNF138, VTA1, GDE1, TRIM33, RTRAF, GHRL,
IL20RA, TERF2IP, TOLLIP, KRT20, UGT1A7, TET2, DYM, DEF8, DPP8, HEATR3, ATG2B, MAP1S, RAVER2, STEAP3, CCAR1, GSDMB, LANCL2, NSFL1C, KYAT3, CYP26B1, PANX2, MUC13, SUCNR1, LXN, MEPE,
CHPT1, SLC12A9, PGLYRP4, AICDA, SCYL1, WDR19, MUC3B, NLRC4, ACE2, GNB4, IGAN1, LDAH, SLC28A3, VSIR, NFKBIZ, MARCHF7, SLC52A2, CORO7, SAP130, MORC4, EHMT1, CAMKMT, HDAC11, DHDDS, PROSER1,
ULBP1, NPL, FCRL4, EIF2A, MAGT1, IL38, HAVCR2, SHANK3, MYLK2, ISX, MYLK3, G6PC3, TMEM183A, HELB, REEP6, PGAP3, FOXP2, SFXN1, EGLN3, PRRT2, PGLYRP3, ATG4A, LRG1, SLCO6A1, GPR119,
MUC17, MACROD2, HT, C11orf40, PWAR1, IL34, CD300LF, MARVELD2, CLEC12A, IDO2, PSORS1C1, ASXL1, NLRP11, VAMAS6, IPMK, TAC4, FDCSP, CCDC88B, GSDMA, IBD9, CELIAC2, CLEC4D, TAS2R64P, FFAR4, RSPO2,
NDUFS7, SPMIP8, NPSR1, THEMIS, MIRLET7B, MIRLET7D, MIRLET7E, MIR106B, MIR126, MIR141, MIR142, MIR143, MIR148A, MIR15A, MIR16-1, MIR17, MIR192, MIR196A2, MIR200A, MIR200B, MIR203A, MIR215, MIR223, MIR27A, MIR29B1,
MIR29B2, MIR320A, MIR93, FRG2, WG, RBMXL1, HNP1, MIR146B, DEFA1A3, POU5F1P3, POU5F1P4, CXADRP1, NCF1, H3P37, HNRNPA1P10, MIR532, MIR629, MUC5B, OPN1MW2, RNA28SN5, CDKN2B-AS1, OCTN3, ZGLP1, IRGM, IBD15,
IBD18, IBD21, IBD22, IBD23, IBD24, LINC00994, IBD27, MIR1246, MIR1908, DBET, LRRC3C, OCLN, PSC, OPN1MW3, LOC102723971, LOC102723996, STIN2-VNTR, H3P40
